Organism: Mus musculus
Source: miEAA, GO Annotations indirect mature

microRNAs (19):
mmu-miR-10a-5p, mmu-miR-10b-5p, mmu-miR-1195, mmu-miR-1199-5p, mmu-miR-136-5p, mmu-miR-185-5p, mmu-miR-24-3p, mmu-miR-290a-5p, mmu-miR-292a-5p, mmu-miR-298-5p, mmu-miR-3089-5p, mmu-miR-339-5p, mmu-miR-3473a, mmu-miR-5110, mmu-miR-5135, mmu-miR-706, mmu-miR-709, mmu-miR-876-5p, mmu-miR-882

microRNA set: galactose 3-O-sulfotransferase activity (GO:0050694)
